GO term: negative regulation of interleukin-21 production
Species: Homo sapiens
Database: Gene Ontology annotations
Description: Any process that stops, prevents, or reduces the frequency, rate, or extent of interleukin-21 production.
Identifier: GO:0032705
Synonyms: down regulation of interleukin-21 production; down-regulation of interleukin-21 production; downregulation of interleukin-21 production
Parent terms: is a negative regulation of cytokine production; is a regulation of interleukin-21 production
Regulates: negatively regulates interleukin-21 production
Aspect: biological process
Evidence codes: IDA direct assay

Genes annotated directly (5):
- MIR21 (microRNA 21): involved in, IDA (occurs in T-helper 2 cell; has input IL21) PMID:28798470
- MIR221 (microRNA 221): involved in, IDA (occurs in T-helper 2 cell; has input IL21) PMID:28798470
- MIR222 (microRNA 222): involved in, IDA (occurs in T-helper 2 cell; has input IL21) PMID:28798470
- MIR215 (microRNA 215): involved in, IDA (occurs in T-helper 2 cell; has input IL21) PMID:28798470
- MIR192 (microRNA 192): involved in, IDA (occurs in T-helper 2 cell; has input IL21) PMID:28798470
